CTS-1027
Homo sapiens, Harmonizome dataset DGIdb Drug Targets 2026

Link: https://dgidb.org/results?searchType=drug&searchTerms=CTS-1027
Set type: drug
Association: protein-drug associations by data aggregation and curation
Measurement: association by data aggregation

Genes (7):
- MMP14 (matrix metallopeptidase 14)
- MMP8 (matrix metallopeptidase 8)
- MMP3 (matrix metallopeptidase 3)
- MMP12 (matrix metallopeptidase 12)
- MMP13 (matrix metallopeptidase 13)
- MMP9 (matrix metallopeptidase 9)
- MMP2 (matrix metallopeptidase 2)
